Gene list: MyD88:MAL(TIRAP) Cascade Initiated On Plasma Membrane R-HSA-166058
Species: Homo sapiens
Database: Enrichr library Reactome 2022
Set type: genes taking part in a curated pathway
Resource: https://reactome.org/download-data

Genes (112):
AGER, ALPK1, APP, BTK, BTRC, CASP8, CD36, CHUK, CREB1, CUL1, DUSP3, DUSP4, DUSP6, DUSP7, ECSIT, FBXW11, FGA, FGB, FGG, FOS, GDNF, HMGB1, HOXC13, IKBIP, IKBKB,
IKBKG, IRAK1, IRAK2, IRAK3, IRAK4, JUN, KCNH8, LRRC14, LY96, MAP2K1, MAP2K3, MAP2K4, MAP2K6, MAP2K7, MAP3K1, MAP3K7, MAP3K8, MAPK1, MAPK10, MAPK11, MAPK14, MAPK3, MAPK7, MAPK8, MAPK9,
MAPKAPK2, MAPKAPK3, MEF2A, MEF2C, MYD88, N4BP1, NDUFA2, NFKB1, NFKB2, NFKBIA, NFKBIB, NKIRAS1, NKIRAS2, NLRC5, NLRX1, NOD1, NOD2, PELI1, PELI2, PELI3, PPP2CA, PPP2CB, PPP2R1A, PPP2R1B, PPP2R5D,
RELA, RIPK2, RPS27A, RPS6KA1, RPS6KA2, RPS6KA3, RPS6KA5, S100A1, S100A12, S100A8, S100A9, S100B, SAA2, SIGIRR, SKP1, SOCS1, TAB1, TAB2, TAB3, TANK, TIFA, TIRAP, TLR1, TLR2, TLR4,
TLR6, TNIP2, TP53, TRAF6, UBA52, UBB, UBC, UBE2N, UBE2V1, USP14, USP18, VRK3
